activation of immune response (GO:0002253)
Drosophila melanogaster, FlyEnrichr library GO Biological Process GeneRIF

Set type: genes linked to the term through PubMed papers that mention both

Genes (9):
CrebA, PGRP-LB, Tl, Drs, PGRP-LC, imd, PGRP-LE, Rel, mir-964
